mitochondrion (part 3 of 6)
Mus musculus, Gene Ontology annotations

A semiautonomous, self replicating organelle that occurs in varying numbers, shapes, and sizes in the cytoplasm of virtually all eukaryotic cells. It is notably the site of tissue respiration.

Identifier: GO:0005739
Synonyms: mitochondria
Parent terms: is a intracellular membrane-bounded organelle; part of cytoplasm
Child terms with annotated genes: mitochondrial envelope (895); mitochondrial matrix (446); mitochondrial protein-containing complex (185)
Aspect: cellular component
Evidence codes: EXP inferred from experiment; HDA high-throughput direct assay; IBA biological aspect of ancestor; IC inferred by curator; IDA direct assay; IEA electronic annotation; IMP mutant phenotype; ISA sequence alignment; ISO sequence orthology; ISS sequence or structural similarity; NAS non-traceable author statement; TAS traceable author statement

Genes annotated directly, continued:
- Ctsa: located in, HDA (part of heart) PMID:14651853; HDA (part of liver) PMID:14651853; HDA (part of brain) PMID:14651853; HDA (part of metanephros) PMID:14651853
- Elac2: is active in, IBA | located in, HDA PMID:18614015; ISS; IEA; ISO
- Slc25a44: is active in, IBA | located in, HDA PMID:18614015; IDA PMID:31435015; IEA
- Cox8c: is active in, IBA | located in, HDA PMID:18614015; ISA PMID:12909344
- Rmdn2: is active in, IBA | located in, HDA PMID:18614015
- Fahd2a: located in, HDA PMID:18614015; ISS; IEA
- Parl: located in, HDA PMID:18614015; IEA; ISO
- Mrpl1: located in, HDA PMID:18614015; IEA
- Gatm: located in, HDA (part of heart) PMID:14651853; HDA (part of liver) PMID:14651853; HDA (part of brain) PMID:14651853; HDA (part of metanephros) PMID:14651853; 3 more
- Gls: is active in, IBA | located in, EXP PMID:16641247; EXP PMID:27542409; ISS; IEA; 1 more
- Fdxr: is active in, IBA; ISO | located in, HDA (part of heart) PMID:14651853; HDA (part of liver) PMID:14651853; HDA (part of brain) PMID:14651853; HDA (part of metanephros) PMID:14651853; 3 more
- Bcs1l: located in, HDA PMID:18614015; IMP (part of hepatocyte; part of liver) PMID:21274865; IMP (part of metanephros) PMID:21274865; IEA; 1 more
- Ndufc2: located in, HDA PMID:18614015
- Tcirg1: located in, HDA PMID:18614015
- Rmnd1: located in, HDA PMID:18614015; ISS; IEA; ISO
- Ppm1k (protein phosphatase 1K (PP2C domain containing)): is active in, IBA | located in, HDA PMID:18614015; IEA; ISO
- Bckdha: located in, HDA (part of heart) PMID:14651853; HDA (part of liver) PMID:14651853; HDA (part of brain) PMID:14651853; HDA (part of metanephros) PMID:14651853; 1 more
- Gsta3: located in, IDA PMID:15100242; IEA
- Wdr81: is active in, IBA | located in, IDA PMID:23595742; IEA; ISO
- Bbc3: is active in, IBA | located in, IEA; ISO; ISS PMID:11463391
- Mtfr2: is active in, IBA | located in, IDA PMID:20568109; IEA
- Aco2 (aconitase 2, mitochondrial): is active in, IBA | located in, HDA (part of heart) PMID:14651853; HDA (part of liver) PMID:14651853; HDA (part of brain) PMID:14651853; HDA (part of metanephros) PMID:14651853; 4 more
- Me1: is active in, IBA | located in, HDA PMID:18614015; ISO
- Atp5pf: located in, HDA (part of heart) PMID:14651853; HDA (part of liver) PMID:14651853; HDA (part of brain) PMID:14651853; HDA (part of metanephros) PMID:14651853; 3 more
- Hspa1b: located in, IDA (part of heart) PMID:17376863; ISS PMID:18385140
- Clpx: located in, IDA PMID:10347188; HDA (part of heart) PMID:14651853; HDA (part of liver) PMID:14651853; HDA (part of brain) PMID:14651853; 5 more
- Mrps12: located in, HDA (part of liver) PMID:14651853; HDA (part of brain) PMID:14651853; HDA (part of metanephros) PMID:14651853; HDA PMID:18614015; 3 more
- Ckmt1: is active in, IBA | located in, HDA (part of heart) PMID:14651853; HDA (part of liver) PMID:14651853; HDA (part of brain) PMID:14651853; HDA (part of metanephros) PMID:14651853; 2 more
- Sfxn5: located in, HDA PMID:18614015; IEA; ISO; ISA PMID:11274051
- Tbc1d15: located in, HDA (part of heart) PMID:14651853; HDA (part of liver) PMID:14651853; HDA (part of brain) PMID:14651853; HDA (part of metanephros) PMID:14651853; 2 more
- Nadk2: is active in, IBA | located in, HDA (part of heart) PMID:14651853; HDA (part of liver) PMID:14651853; HDA (part of brain) PMID:14651853; HDA (part of metanephros) PMID:14651853; 2 more
- Usp30: located in, IDA PMID:24513856
- Prorp: located in, IDA PMID:24703694; IEA; ISS; ISO
- Aldh1l1: is active in, IBA | located in, HDA PMID:18614015
- Dut (deoxyuridine triphosphatase): located in, HDA (part of liver) PMID:14651853; HDA (part of brain) PMID:14651853; HDA (part of metanephros) PMID:14651853; HDA PMID:18614015; 1 more
- Uqcrfs1: located in, HDA (part of heart) PMID:14651853; HDA (part of liver) PMID:14651853; HDA (part of brain) PMID:14651853; HDA (part of metanephros) PMID:14651853; 3 more
- Echdc2: is active in, IBA | located in, IEA
- Acaa1a: located in, HDA PMID:18614015
- mt-Tl2 (tRNA leucine 2, mitochondrial): located in, TAS PMID:7332926
- Nsun4: located in, IDA PMID:21531335; ISO; IEA
- Fh1: is active in, IBA | located in, HDA (part of heart) PMID:14651853; HDA (part of liver) PMID:14651853; HDA (part of brain) PMID:14651853; HDA (part of metanephros) PMID:14651853; 4 more
- Cbr2: located in, HDA (part of liver) PMID:14651853; HDA (part of brain) PMID:14651853; HDA (part of metanephros) PMID:14651853; HDA PMID:18614015
- Rnaseh1: is active in, IBA | located in, IDA PMID:12667461; HDA (part of heart) PMID:14651853; HDA (part of liver) PMID:14651853; HDA (part of brain) PMID:14651853; 3 more
- Coq6: is active in, IBA | located in, HDA PMID:18614015; IEA; ISO
- Hmgcl: is active in, IBA | located in, HDA (part of heart) PMID:14651853; HDA (part of liver) PMID:14651853; HDA (part of brain) PMID:14651853; HDA (part of metanephros) PMID:14651853; 4 more
- Ado: is active in, IBA | located in, HDA PMID:18614015; IDA PMID:37630723
- Tcaim: is active in, IBA | located in, HDA PMID:18614015; IDA PMID:19684086; IEA; ISO
- Rab11a: located in, HDA PMID:18614015
- Ddx28: is active in, IBA | located in, HDA PMID:18614015; ISS; IEA; ISO
- Tbrg4: located in, HDA PMID:18614015; IEA; ISO
- Acox1: located in, HDA (part of heart) PMID:14651853; HDA (part of liver) PMID:14651853; HDA (part of brain) PMID:14651853; HDA (part of metanephros) PMID:14651853
- Timm22: located in, HDA PMID:18614015
- Nlrp3: is active in, ISO | located in, IDA PMID:23582325; IEA; ISO
- Pdk3: is active in, IBA | located in, HDA (part of liver) PMID:14651853; HDA (part of brain) PMID:14651853; HDA (part of metanephros) PMID:14651853; HDA PMID:18614015; 2 more
- Mief1: located in, HDA PMID:18614015; ISO; IEA
- Tafazzin: is active in, ISO | located in, ISO; ISS
- Cox6c: located in, HDA (part of heart) PMID:14651853; HDA (part of liver) PMID:14651853; HDA (part of brain) PMID:14651853; HDA (part of metanephros) PMID:14651853; 3 more
- Cs: located in, HDA (part of heart) PMID:14651853; HDA (part of liver) PMID:14651853; HDA (part of brain) PMID:14651853; HDA (part of metanephros) PMID:14651853; 3 more
- Vps13a: is active in, IDA PMID:34884823 | located in, IEA; ISO
- Gpx4: is active in, IBA; ISO | located in, IDA PMID:12566075; HDA (part of heart) PMID:14651853; HDA (part of liver) PMID:14651853; HDA (part of brain) PMID:14651853; 6 more
- Slc25a5: located in, HDA (part of heart) PMID:14651853; HDA (part of liver) PMID:14651853; HDA (part of brain) PMID:14651853; HDA (part of metanephros) PMID:14651853; 3 more
- mt-Tc: located in, TAS PMID:7332926
- Prdx1: located in, HDA PMID:18614015
- Mtres1: is active in, IBA | located in, HDA PMID:18614015
- Sccpdh: located in, HDA PMID:18614015
- Ucp2: located in, HDA (part of liver) PMID:14651853; HDA (part of brain) PMID:14651853; HDA (part of metanephros) PMID:14651853; HDA PMID:18614015; 3 more
- Nme4: is active in, IBA | located in, HDA (part of liver) PMID:14651853; HDA (part of brain) PMID:14651853; HDA (part of metanephros) PMID:14651853; HDA PMID:18614015; 1 more
- Pitrm1: located in, HDA PMID:18614015; IEA; ISO
- Hars2: is active in, IBA | located in, HDA PMID:18614015; ISS; IEA; ISO
- mt-Ti: located in, TAS PMID:7332926
- Trap1: located in, HDA (part of heart) PMID:14651853; HDA (part of liver) PMID:14651853; HDA (part of brain) PMID:14651853; HDA (part of metanephros) PMID:14651853; 3 more
- Atp5mc3: located in, HDA PMID:18614015
- Cox10: is active in, IBA | located in, IDA PMID:16103131; HDA PMID:18614015; ISO; IEA
- Capn1: located in, IDA (part of mammary gland) PMID:22555453
- Slc22a4: located in, HDA (part of heart) PMID:14651853; HDA (part of liver) PMID:14651853; HDA (part of brain) PMID:14651853; HDA (part of metanephros) PMID:14651853; 4 more
- Hmgcs2: is active in, IBA | located in, HDA (part of heart) PMID:14651853; HDA (part of liver) PMID:14651853; HDA (part of brain) PMID:14651853; HDA (part of metanephros) PMID:14651853; 5 more
- Nlrx1: is active in, IBA | located in, HDA PMID:18614015; IEA; ISO
- Ndufaf1: is active in, IBA | located in, HDA (part of heart) PMID:14651853; HDA (part of liver) PMID:14651853; HDA (part of brain) PMID:14651853; HDA (part of metanephros) PMID:14651853; 4 more
- Drg2: located in, HDA PMID:18614015
- Ttc19: located in, HDA PMID:18614015; IEA; ISO
- Etfb: is active in, IBA | located in, HDA (part of heart) PMID:14651853; HDA (part of liver) PMID:14651853; HDA (part of brain) PMID:14651853; HDA (part of metanephros) PMID:14651853; 3 more
- Clpp: located in, IDA PMID:10754102; HDA (part of heart) PMID:14651853; HDA (part of liver) PMID:14651853; HDA (part of brain) PMID:14651853; 4 more
- Aldh4a1: is active in, IDA PMID:40355545 | located in, HDA (part of heart) PMID:14651853; HDA (part of liver) PMID:14651853; HDA (part of brain) PMID:14651853; HDA (part of metanephros) PMID:14651853; 3 more
- Naxe: is active in, IBA | located in, HDA PMID:18614015; IDA PMID:24611804; IEA
- Ctps2: located in, HDA PMID:18614015
- Atp5po: is active in, IBA | located in, HDA (part of heart) PMID:14651853; HDA (part of liver) PMID:14651853; HDA (part of brain) PMID:14651853; HDA (part of metanephros) PMID:14651853; 3 more
- Coq5 (coenzyme Q5 methyltransferase): located in, HDA PMID:18614015; IEA; ISO
- Cox8a: is active in, IBA | located in, HDA (part of liver) PMID:14651853; HDA (part of brain) PMID:14651853; HDA (part of metanephros) PMID:14651853; HDA PMID:18614015
- Rab32: is active in, IBA | located in, HDA PMID:18614015; ISS; IEA; ISO
- Aldh1b1: is active in, IBA; ISO | located in, HDA PMID:18614015; IEA; ISO
- Akr7a5: located in, HDA (part of heart) PMID:14651853; HDA (part of liver) PMID:14651853; HDA (part of brain) PMID:14651853; HDA (part of metanephros) PMID:14651853; 2 more
- Oxsm: is active in, IBA | located in, HDA PMID:18614015; ISS; IEA; ISO
- Mdh2: is active in, IBA | located in, HDA (part of heart) PMID:14651853; HDA (part of liver) PMID:14651853; HDA (part of brain) PMID:14651853; HDA (part of metanephros) PMID:14651853; 4 more
- Acsm4: located in, HDA PMID:18614015; ISS; IEA; ISO
- Aurkaip1: is active in, IBA | located in, HDA PMID:18614015; IEA; ISO
- Uqcc2: located in, HDA PMID:18614015; IDA PMID:22363741; IEA; ISO
- Emc8: located in, HDA (part of heart) PMID:14651853; HDA (part of liver) PMID:14651853; HDA (part of brain) PMID:14651853; HDA (part of metanephros) PMID:14651853
- Echdc3: is active in, IBA | located in, HDA (part of heart) PMID:14651853; HDA (part of liver) PMID:14651853; HDA (part of brain) PMID:14651853; HDA (part of metanephros) PMID:14651853; 3 more
- Rmdn3 (regulator of microtubule dynamics 3): is active in, IBA | located in, HDA PMID:18614015; IEA; ISO
- Depp1: is active in, IBA | located in, HDA PMID:18614015; ISS; IEA; ISO
- Slc25a3: located in, HDA (part of heart) PMID:14651853; HDA (part of liver) PMID:14651853; HDA (part of brain) PMID:14651853; HDA (part of metanephros) PMID:14651853; 3 more
- Prxl2a (peroxiredoxin like 2A): located in, HDA PMID:18614015
- mt-Th: located in, TAS PMID:7332926
- Cox7b: is active in, IBA | located in, HDA (part of heart) PMID:14651853; HDA (part of liver) PMID:14651853; HDA (part of brain) PMID:14651853; HDA (part of metanephros) PMID:14651853; 1 more
- Naxd: located in, HDA PMID:18614015; IDA PMID:24611804; IEA
- Nipsnap2: is active in, IBA | located in, HDA (part of heart) PMID:14651853; HDA (part of liver) PMID:14651853; HDA (part of brain) PMID:14651853; HDA (part of metanephros) PMID:14651853; 3 more
- Mtfr1: is active in, IBA | located in, HDA PMID:18614015; IEA; ISO
- Ndufb10: located in, HDA (part of heart) PMID:14651853; HDA (part of liver) PMID:14651853; HDA (part of brain) PMID:14651853; HDA (part of metanephros) PMID:14651853; 2 more
- Glrx5: located in, HDA (part of heart) PMID:14651853; HDA (part of liver) PMID:14651853; HDA (part of brain) PMID:14651853; HDA (part of metanephros) PMID:14651853; 5 more
- Mapk10 (mitogen-activated protein kinase 10): located in, IDA PMID:17724133; IEA
- Lactb: is active in, IBA | located in, HDA (part of liver) PMID:14651853; HDA (part of brain) PMID:14651853; HDA (part of metanephros) PMID:14651853; HDA PMID:18614015; 3 more
- Ppp3cc: located in, IDA PMID:34446558; IEA
- Ldha: is active in, IBA | located in, HDA PMID:18614015
- Pdp2: is active in, IBA | located in, HDA PMID:18614015; ISS; IEA; ISO
- Nthl1: located in, IDA PMID:12531031; HDA (part of heart) PMID:14651853; HDA (part of liver) PMID:14651853; HDA (part of brain) PMID:14651853; 4 more
- Fitm2: located in, HDA PMID:18614015
- mt-Tr: located in, TAS PMID:7332926
- Fech: is active in, IBA | located in, HDA (part of liver) PMID:14651853; HDA (part of brain) PMID:14651853; HDA (part of metanephros) PMID:14651853; HDA PMID:18614015
- Acsm3 (acyl-CoA synthetase medium-chain family member 3): located in, HDA (part of heart) PMID:14651853; HDA (part of liver) PMID:14651853; HDA (part of brain) PMID:14651853; HDA (part of metanephros) PMID:14651853; 4 more
- Fastkd3: located in, ISS; IEA; ISO; ISS PMID:20869947
- Acad12: is active in, IBA | located in, HDA PMID:18614015; ISO
- Hccs: is active in, IDA PMID:16858406; IBA | located in, HDA (part of liver) PMID:14651853; HDA (part of brain) PMID:14651853; HDA (part of metanephros) PMID:14651853; HDA PMID:18614015; 3 more
- Ndufb11: located in, HDA (part of heart) PMID:14651853; HDA (part of liver) PMID:14651853; HDA (part of brain) PMID:14651853; HDA (part of metanephros) PMID:14651853; 2 more
- Bloc1s1: located in, HDA PMID:18614015
- Slc27a3: is active in, IBA | located in, IDA (part of Leydig cell) PMID:15469937; ISS; ISO
- Nt5c3: located in, HDA PMID:18614015
- Mapk14: located in, IDA (part of heart) PMID:11884367
- Tomm34: is active in, IBA | located in, HDA PMID:18614015; ISO
- Nars1: located in, HDA PMID:18614015
- Plekhn1: located in, IDA PMID:27616329; IEA; ISO
- Sirt1: located in, IDA PMID:26767982; ISS; IEA; ISO
- Rps15a: located in, HDA PMID:18614015
- Dnajc27 (DnaJ heat shock protein family (Hsp40) member C27): located in, HDA PMID:18614015
- Sarm1: is active in, IBA; ISO | located in, IDA PMID:17724133; EXP PMID:26423149; IEA; ISO
- Tmem11: located in, HDA PMID:18614015; IEA; ISO
- Atp5me: is active in, IBA | located in, HDA PMID:18614015; IEA; ISO
- Sncb: located in, HDA (part of heart) PMID:14651853; HDA (part of liver) PMID:14651853; HDA (part of brain) PMID:14651853; HDA (part of metanephros) PMID:14651853
- Slc25a48: is active in, IBA | located in, HDA PMID:18614015; IEA; ISO
- Tmem135: located in, IDA PMID:21151927; IDA PMID:27863209
- Ucp3: located in, IMP (part of cell of skeletal muscle; part of skeletal musculature) PMID:11707458; HDA (part of liver) PMID:14651853; HDA (part of brain) PMID:14651853; HDA (part of metanephros) PMID:14651853; 1 more
- mt-Tn: located in, TAS PMID:7332926
- Idh3g: is active in, IBA | located in, NAS PMID:14555658; HDA (part of heart) PMID:14651853; HDA (part of liver) PMID:14651853; HDA (part of brain) PMID:14651853; 5 more
- Gng5: located in, HDA PMID:18614015
- Sdhaf3: is active in, IBA | located in, IEA
- Gpt2: located in, HDA PMID:18614015
- Rab35: located in, HDA PMID:18614015
- mt-Tp (tRNA proline, mitochondrial): located in, TAS PMID:7332926
- Smurf1: colocalizes with, ISO
- Ndufaf6: is active in, IBA | located in, HDA PMID:18614015
- Sod1: is active in, IBA | located in, HDA (part of heart) PMID:14651853; HDA (part of liver) PMID:14651853; HDA (part of brain) PMID:14651853; HDA (part of metanephros) PMID:14651853; 4 more
- Micos10: is active in, IBA | located in, HDA PMID:18614015; IEA; ISO
- Ogdh: is active in, IBA | located in, HDA (part of heart) PMID:14651853; HDA (part of liver) PMID:14651853; HDA (part of brain) PMID:14651853; HDA (part of metanephros) PMID:14651853; 4 more
- Mecr: is active in, IBA | located in, HDA PMID:18614015; ISS; IEA; ISO
- Mrpl48: located in, HDA PMID:18614015; ISS; IEA; ISO
- Acat3: located in, HDA PMID:18614015
- Star: is active in, IDA PMID:11374809; IDA PMID:17050526 | located in, HDA (part of liver) PMID:14651853; HDA (part of brain) PMID:14651853; HDA (part of metanephros) PMID:14651853; HDA PMID:18614015; 2 more
- Hadh: is active in, IBA | located in, HDA (part of heart) PMID:14651853; HDA (part of liver) PMID:14651853; HDA (part of brain) PMID:14651853; HDA (part of metanephros) PMID:14651853; 4 more
- Bad: is active in, IBA | located in, IDA PMID:12931191; HDA PMID:18614015; ISO; IEA
- Ndufs7: located in, HDA (part of heart) PMID:14651853; HDA (part of liver) PMID:14651853; HDA (part of brain) PMID:14651853; HDA (part of metanephros) PMID:14651853; 1 more
- Mfn2: located in, IDA PMID:17035996; HDA PMID:18614015; IDA PMID:20671748; IEA; 1 more
- Txn1: located in, HDA (part of heart) PMID:14651853; HDA (part of liver) PMID:14651853; HDA (part of brain) PMID:14651853; HDA (part of metanephros) PMID:14651853; 1 more
- Mrpl14 (mitochondrial ribosomal protein L14): is active in, IBA | located in, HDA (part of heart) PMID:14651853; HDA (part of liver) PMID:14651853; HDA (part of brain) PMID:14651853; HDA (part of metanephros) PMID:14651853; 4 more
- Atp5if1: is active in, IBA; ISO | located in, HDA (part of heart) PMID:14651853; HDA (part of liver) PMID:14651853; HDA (part of brain) PMID:14651853; HDA (part of metanephros) PMID:14651853; 4 more
- Kansl1: is active in, IDA PMID:37813994 | located in, ISS; IEA; ISO
- Bcat1: is active in, IBA | located in, HDA PMID:18614015
- Slc25a47: is active in, IBA | located in, HDA PMID:18614015
- Glyat: is active in, IBA | located in, HDA (part of heart) PMID:14651853; HDA (part of liver) PMID:14651853; HDA (part of brain) PMID:14651853; HDA (part of metanephros) PMID:14651853; 4 more
- Bloc1s2: located in, IEA; ISO; ISS PMID:18188704
- Acot13: located in, HDA (part of heart) PMID:14651853; HDA (part of liver) PMID:14651853; HDA (part of brain) PMID:14651853; HDA (part of metanephros) PMID:14651853; 4 more
- Slc25a21: located in, HDA PMID:18614015
- Fcor: located in, IDA PMID:22510882
- Prdx6: located in, HDA PMID:18614015
- Plscr3: located in, IDA PMID:21785166; IEA; ISO
- Hk3: located in, HDA PMID:18614015
- Zfyve1: located in, IDA PMID:25876663; IEA; ISO
- Coxfa4: is active in, IBA | located in, HDA (part of heart) PMID:14651853; HDA (part of liver) PMID:14651853; HDA (part of brain) PMID:14651853; HDA (part of metanephros) PMID:14651853; 2 more
- AK157302: is active in, IBA | located in, HDA PMID:18614015; ISO
- Gm4952: is active in, IBA | located in, HDA PMID:18614015; IEA; ISO
- Ociad2: located in, HDA (part of heart) PMID:14651853; HDA (part of liver) PMID:14651853; HDA (part of brain) PMID:14651853; HDA (part of metanephros) PMID:14651853; 3 more
- Slc25a39: is active in, IBA | located in, HDA (part of liver) PMID:14651853; HDA (part of brain) PMID:14651853; HDA (part of metanephros) PMID:14651853; HDA PMID:18614015
- Myo19: located in, ISO; ISS; IEA
- Idh1: is active in, IBA | located in, IDA PMID:18275837; HDA PMID:18614015
- Psap: located in, HDA (part of heart) PMID:14651853; HDA (part of liver) PMID:14651853; HDA (part of brain) PMID:14651853; HDA (part of metanephros) PMID:14651853
- Jtb: located in, IDA PMID:17369841; IEA
- C030006K11Rik: located in, HDA PMID:18614015
- Cbr4: located in, HDA PMID:18614015
- Ctsd: located in, HDA (part of heart) PMID:14651853; HDA (part of liver) PMID:14651853; HDA (part of brain) PMID:14651853; HDA (part of metanephros) PMID:14651853
- Slc25a46: located in, HDA PMID:18614015; IDA PMID:28376083; IDA (part of telencephalon) PMID:28376086; IDA (part of spinal cord) PMID:28376086; 4 more
- mt-Ty: located in, TAS PMID:7332926
- Ndufa3: located in, HDA PMID:18614015
- Gck: located in, IDA (part of hepatocyte) PMID:12931191; HDA (part of liver) PMID:14651853; HDA (part of brain) PMID:14651853; HDA (part of metanephros) PMID:14651853; 3 more
- Slc27a2: located in, HDA (part of heart) PMID:14651853; HDA (part of liver) PMID:14651853; HDA (part of brain) PMID:14651853; HDA (part of metanephros) PMID:14651853
- Rdh14: located in, HDA PMID:18614015
- Fastkd1: located in, ISS; IEA; ISO; ISS PMID:20869947
- Cycs: located in, IDA PMID:14623868; HDA (part of heart) PMID:14651853; HDA (part of liver) PMID:14651853; HDA (part of brain) PMID:14651853; 7 more
- Adck5: located in, HDA PMID:18614015
- Fxn: is active in, IBA | located in, HDA (part of heart) PMID:14651853; HDA (part of liver) PMID:14651853; HDA (part of brain) PMID:14651853; HDA (part of metanephros) PMID:14651853; 6 more
- Rps14: located in, HDA PMID:18614015
- Tmlhe: is active in, IBA | located in, IDA PMID:12121276; IEA; ISO
- Mrps35: located in, HDA PMID:18614015; ISS; IEA; ISO
- Iars2: is active in, IBA | located in, HDA (part of heart) PMID:14651853; HDA (part of liver) PMID:14651853; HDA (part of brain) PMID:14651853; HDA (part of metanephros) PMID:14651853; 3 more
- Araf: is active in, IBA | located in, IDA (part of cultured cell) PMID:12931191
- Dpysl2: located in, HDA (part of heart) PMID:14651853; HDA (part of liver) PMID:14651853; HDA (part of brain) PMID:14651853; HDA (part of metanephros) PMID:14651853
- Hscb: is active in, IBA | located in, HDA PMID:18614015; ISS; IEA; ISO
- Ywhae: located in, HDA (part of liver) PMID:14651853; HDA (part of brain) PMID:14651853; HDA (part of metanephros) PMID:14651853
- Tert: located in, IDA PMID:21937513; ISO; IEA
- Akr1b10: is active in, IBA | located in, HDA PMID:18614015; ISO
- Qtrt1: colocalizes with, IDA PMID:19414587
- Fdx1: is active in, IBA | located in, HDA (part of heart) PMID:14651853; HDA (part of liver) PMID:14651853; HDA (part of brain) PMID:14651853; HDA (part of metanephros) PMID:14651853; 3 more
- Nudt8: is active in, IBA | located in, HDA (part of heart) PMID:14651853; HDA (part of liver) PMID:14651853; HDA (part of brain) PMID:14651853; HDA (part of metanephros) PMID:14651853; 3 more
- Tgm2: is active in, IBA | located in, EXP PMID:19644512; IEA; ISO
- Gstz1: is active in, IBA; ISO | located in, HDA (part of heart) PMID:14651853; HDA (part of liver) PMID:14651853; HDA (part of brain) PMID:14651853; HDA (part of metanephros) PMID:14651853; 1 more
- Micu3: is active in, IDA PMID:18614015
- Cyb5a (cytochrome b5 type A (microsomal)): located in, HDA (part of heart) PMID:14651853; HDA (part of liver) PMID:14651853; HDA (part of brain) PMID:14651853; HDA (part of metanephros) PMID:14651853
- Mobp: located in, IDA PMID:15625715; HDA PMID:18614015
- Glyctk: located in, HDA PMID:18614015; ISO
- Dhfr: is active in, IBA | located in, IDA PMID:25980602; IEA; ISO
- Immp1l: located in, IDA PMID:15814844; IEA; ISO
- Uox: located in, HDA (part of heart) PMID:14651853; HDA (part of liver) PMID:14651853; HDA (part of brain) PMID:14651853; HDA (part of metanephros) PMID:14651853; 1 more
- Gtpbp8: is active in, IBA | located in, HDA PMID:18614015; IEA; ISO
- Acsm2: located in, HDA PMID:18614015; ISS; IEA; ISO
- Ndufa1: located in, HDA (part of heart) PMID:14651853; HDA (part of liver) PMID:14651853; HDA (part of brain) PMID:14651853; HDA (part of metanephros) PMID:14651853; 3 more
- Mrps33: is active in, IBA | located in, HDA PMID:18614015; ISS; IEA
- Sco1: located in, HDA PMID:18614015; IDA (part of liver) PMID:19837698; IDA (part of brain) PMID:19837698; IEA; 1 more
- Vasn: located in, IDA (part of fibroblast) PMID:21658601
- Neu4: located in, HDA PMID:18614015
- Aldh3a2: located in, HDA PMID:18614015
- mt-Td: located in, TAS PMID:7332926
- Slc25a36: is active in, IBA | located in, HDA PMID:18614015; IEA; ISO
- Ptgr3 (prostaglandin reductase 3): located in, HDA PMID:18614015
- Cpt1c: located in, HDA PMID:18614015
- Nos1: located in, IDA (part of heart) PMID:19800018; ISO PMID:16537391
- 4930503B20Rik: located in, HDA (part of heart) PMID:14651853; HDA (part of liver) PMID:14651853; HDA (part of brain) PMID:14651853; HDA (part of metanephros) PMID:14651853
- Sptlc2 (serine palmitoyltransferase, long chain base subunit 2): located in, HDA PMID:18614015
- Slc8b1: located in, IDA (part of heart) PMID:20018762; IDA (part of brain) PMID:20018762; IDA (part of heart; part of brain) PMID:20018762; IDA PMID:24067497; 2 more
- Cyb5r2: is active in, IBA | located in, HDA PMID:18614015
- Slc25a27: located in, HDA (part of heart) PMID:14651853; HDA (part of liver) PMID:14651853; HDA (part of brain) PMID:14651853; HDA (part of metanephros) PMID:14651853; 4 more
- Ttc5: located in, IDA PMID:25168243
- Pemt: located in, HDA (part of liver) PMID:14651853; HDA (part of brain) PMID:14651853; HDA (part of metanephros) PMID:14651853; ISO
- Slc25a54: is active in, IBA | located in, HDA PMID:18614015; IDA (part of spermatid) PMID:22792342; IEA
- Lactb2: located in, HDA (part of heart) PMID:14651853; HDA (part of liver) PMID:14651853; HDA (part of brain) PMID:14651853; HDA (part of metanephros) PMID:14651853; 1 more
- Coq9: is active in, IDA PMID:23255162; IEA; ISO | located in, HDA (part of heart) PMID:14651853; HDA (part of liver) PMID:14651853; HDA (part of brain) PMID:14651853; HDA (part of metanephros) PMID:14651853; 2 more
- Yrdc: is active in, ISS; IBA; IEA; ISO | located in, ISS; IEA
- Phyhipl: located in, HDA PMID:18614015
- Mpo: located in, HDA PMID:14651853
- Vps25: located in, HDA (part of heart) PMID:14651853; HDA (part of liver) PMID:14651853; HDA (part of brain) PMID:14651853; HDA (part of metanephros) PMID:14651853
- Cpt1b: is active in, IBA | located in, HDA (part of heart) PMID:14651853; HDA (part of liver) PMID:14651853; HDA (part of brain) PMID:14651853; HDA (part of metanephros) PMID:14651853; 3 more
- Pdk2: is active in, IBA | located in, HDA (part of liver) PMID:14651853; HDA (part of brain) PMID:14651853; HDA (part of metanephros) PMID:14651853; HDA PMID:18614015; 3 more
- Cyp11b2: is active in, ISO PMID:2738055 | located in, HDA (part of liver) PMID:14651853; HDA (part of brain) PMID:14651853; HDA (part of metanephros) PMID:14651853; HDA PMID:18614015; 2 more
- Tomm22: located in, HDA PMID:18614015; IEA; ISO
- Maob: is active in, IBA | located in, HDA PMID:18614015
- Taco1: is active in, IBA | located in, HDA (part of heart) PMID:14651853; HDA (part of liver) PMID:14651853; HDA (part of brain) PMID:14651853; HDA (part of metanephros) PMID:14651853; 4 more
- Nefh: located in, HDA (part of heart) PMID:14651853; HDA (part of liver) PMID:14651853; HDA (part of brain) PMID:14651853; HDA (part of metanephros) PMID:14651853
